Endotoxemia
Homo sapiens, miEAA, HMDD precursor

microRNAs (5):
hsa-let-7g hsa-mir-143 hsa-mir-146b hsa-mir-150 hsa-mir-342
